Organism: Homo sapiens
Source: Rat Genome Database disease ontology annotations
Evidence codes: EXP inferred from experiment; IAGP association of genotype and phenotype

Genes annotated directly (14):
- ATP1A2 (ATPase Na+/K+ transporting subunit alpha 2): IAGP PMID:12953268
- CACNA1A (calcium voltage-gated channel subunit alpha1 A): EXP from CTD PMID:35115687; IAGP from ClinVar PMID:10024348; IAGP PMID:10408532
- DBH (dopamine beta-hydroxylase): IAGP PMID:17095019
- DGUOK (deoxyguanosine kinase): IAGP from ClinVar PMID:25741868
- DRD2 (dopamine receptor D2): IAGP PMID:9513185
- HMOX2 (heme oxygenase 2): EXP from CTD PMID:35115687
- IGHMBP2 (immunoglobulin mu DNA binding protein 2): IAGP from ClinVar PMID:25741868
- MPPED2 (metallophosphoesterase domain containing 2): EXP from CTD PMID:35115687
- MT-TH (mitochondrially encoded tRNA histidine): IAGP from ClinVar PMID:31965079
- MTHFR (methylenetetrahydrofolate reductase): susceptibility, IAGP PMID:21635773
- NOTCH3 (notch receptor 3): IAGP from ClinVar PMID:22639698; IAGP from ClinVar PMID:32581362
- SLC25A42 (solute carrier family 25 member 42): IAGP from ClinVar PMID:25741868
- TGFB2 (transforming growth factor beta 2): IAGP from ClinVar PMID:25046559
- TRPV3 (transient receptor potential cation channel subfamily V member 3): IAGP PMID:22162417

Further genes annotated to more specific terms (2):
- WDR45 (WD repeat domain 45)
- SCN1A (sodium voltage-gated channel alpha subunit 1)

Disease: migraine with aura
A migraine characterized by migraine headache which is preceded or accompanied by a transient focal neurological phenomenon.
Identifier: DOID:10024
Synonyms: acute onset aura migraine; basilar artery migraine; basilar migraine; basilar migraines; basilar type migraine; Classical Migraine
Parent terms: is a migraine
Child terms with annotated genes: familial hemiplegic migraine (4)
